Organism: Homo sapiens
Source: Enrichr library Rummagene transcription factors
Set type: gene sets mined from supplementary tables of open-access papers
Resource: https://rummagene.com/

Genes (81):
AKNAD1, DNAI7, FMO1, EIF1B, CMTR2, ACR, PPP1R27, ZNF382, CYP2A6, GAS2L2, PRSS37, LIMD1, PSMA4, DAND5, PRKCE, SNX9, OR1D4, IFIT1, NOS3, SKP1, SLC16A9, CST9, REEP4, GEN1, NR1I2,
ELANE, CYP2A7, WASHC2C, UBOX5, DNAJC5B, CST9L, COPS4, ERCC8, DNASE1L3, CCR3, SLU7, CYP2A13, OPA3, PHB1, UNC5CL, PIGR, CREG2, AKAP4, ITPRID1, MACROH2A1, ZNF483, OR1D5, USP42, KIFC3, FBRS,
LIMA1, TUT7, USP30, TGIF2LY, WASHC2A, FAM20A, TTI2, RTRAF, NRG1, ADCK5, CCL17, TRAPPC2L, WNT9B, IFIT1B, MRPL2, TGIF2LX, MANBAL, NOD2, CST9LP1, ALDOA, HSD17B7, SLC13A4, OR1D2, CAMTA1, INSM2,
HAMP, TMEM33, SLC26A7, FDXR, GALNT17, FGF4

Gene list: PMC4521181-oncsis201520x8.pdf-141-ZGPAT ZGPAT
Study: PMC4521181
